Gene set: Protein C
Species: Homo sapiens
Database: Enrichr library PhenGenI Association 2021
Set type: genes mapped to variants associated with a trait
Resource: https://www.ncbi.nlm.nih.gov/gap/phegeni

Genes (10):
BAZ1B, CYP27C1, EDEM2, ELMO1, FRMD6, MAP3K2, MYH7B, MYO7B, PROC, PROCR
